Organism: Homo sapiens
Source: Probes & Drugs

Targets (8):
- CA12 (carbonic anhydrase 12): biochemical pActivity 5.38
- MCL1 (MCL1 apoptosis regulator, BCL2 family member): biochemical pActivity 4.54
- CA13 (carbonic anhydrase 13): biochemical pActivity 5.28
- CA9 (carbonic anhydrase 9): biochemical pActivity 5.13
- CA1 (carbonic anhydrase 1): biochemical pActivity 4.85
- CA7 (carbonic anhydrase 7): biochemical pActivity 4.62
- ALOX15 (arachidonate 15-lipoxygenase): cellular pActivity 4.82
- AKR1B1 (aldo-keto reductase family 1 member B): biochemical pActivity 4.25

Compound: ISOSCOPOLETIN
